Organism: Homo sapiens
Source: miEAA, NPInter mature

microRNAs (13):
- hsa-miR-1291
- hsa-miR-214-3p
- hsa-miR-3199
- hsa-miR-328-3p
- hsa-miR-339-3p
- hsa-miR-34a-3p
- hsa-miR-34c-3p
- hsa-miR-4292
- hsa-miR-432-3p
- hsa-miR-542-3p
- hsa-miR-650
- hsa-miR-668-3p
- hsa-miR-761

microRNA set: ADORA2A
